creb
Homo sapiens, Harmonizome dataset Phosphosite Textmining Biological Term Annotations

Set type: biological term
Association: protein-biological term associations by occurrence of biological term in abstracts of publications describing phosphosite on protein
Measurement: association by text-mining

Genes (104):
- ACACA (acetyl-CoA carboxylase alpha)
- AKT1 (AKT serine/threonine kinase 1)
- ATF1 (activating transcription factor 1)
- ATF2 (activating transcription factor 2)
- ATF4 (activating transcription factor 4)
- ATM (ATM serine/threonine kinase)
- BAD (BCL2 associated agonist of cell death)
- BTK (Bruton tyrosine kinase)
- CACNA1C (calcium voltage-gated channel subunit alpha1 C)
- CAMK1 (calcium/calmodulin dependent protein kinase I)
- CAMK2A (calcium/calmodulin dependent protein kinase II alpha)
- CAMK4 (calcium/calmodulin dependent protein kinase IV)
- CHEK1 (checkpoint kinase 1)
- CHUK (component of inhibitor of nuclear factor kappa B kinase complex)
- CREB1 (cAMP responsive element binding protein 1)
- CREBBP (CREB binding lysine acetyltransferase)
- CREM (cAMP responsive element modulator)
- CRTC1 (CREB regulated transcription coactivator 1)
- CRTC2 (CREB regulated transcription coactivator 2)
- CTNNB1 (catenin beta 1)
- DYRK3 (dual specificity tyrosine phosphorylation regulated kinase 3)
- E2F5 (E2F transcription factor 5)
- EIF4EBP1 (eukaryotic translation initiation factor 4E binding protein 1)
- ELK1 (ETS transcription factor ELK1)
- ELK3 (ETS transcription factor ELK3)
- ELK4 (ETS transcription factor ELK4)
- EP300 (EP300 lysine acetyltransferase)
- EPOR (erythropoietin receptor)
- ESR1 (estrogen receptor 1)
- ESR2 (estrogen receptor 2)
- ETS1 (ETS proto-oncogene 1, transcription factor)
- ETV1 (ETS variant transcription factor 1)
- FOS (Fos proto-oncogene, AP-1 transcription factor subunit)
- FOXM1 (forkhead box M1)
- FOXO1 (forkhead box O1)
- FOXO3 (forkhead box O3)
- GATA4 (GATA binding protein 4)
- GRIA1 (glutamate ionotropic receptor AMPA type subunit 1)
- GRIN1 (glutamate ionotropic receptor NMDA type subunit 1)
- GSK3A (glycogen synthase kinase 3 alpha)
- GSK3B (glycogen synthase kinase 3 beta)
- GYS1 (glycogen synthase 1)
- H3-3A (H3.3 histone A)
- H3C1 (H3 clustered histone 1)
- HDAC2 (histone deacetylase 2)
- IFNAR2 (interferon alpha and beta receptor subunit 2)
- IKBKB (inhibitor of nuclear factor kappa B kinase subunit beta)
- IRF3 (interferon regulatory factor 3)
- IRS1 (insulin receptor substrate 1)
- ITPR1 (inositol 1,4,5-trisphosphate receptor type 1)
- JUN (Jun proto-oncogene, AP-1 transcription factor subunit)
- KLF5 (KLF transcription factor 5)
- MAP2K1 (mitogen-activated protein kinase kinase 1)
- MAP3K5 (mitogen-activated protein kinase kinase kinase 5)
- MAPK1 (mitogen-activated protein kinase 1)
- MAPK14 (mitogen-activated protein kinase 14)
- MAPK3 (mitogen-activated protein kinase 3)
- MAPT (microtubule associated protein tau)
- MDM2 (MDM2 proto-oncogene)
- MTOR (mechanistic target of rapamycin kinase)
- NCOA1 (nuclear receptor coactivator 1)
- NFKBIA (NFKB inhibitor alpha)
- NOLC1 (nucleolar and coiled-body phosphoprotein 1)
- NR3C1 (nuclear receptor subfamily 3 group C member 1)
- NR5A1 (nuclear receptor subfamily 5 group A member 1)
- NRGN (neurogranin)
- NTRK1 (neurotrophic receptor tyrosine kinase 1)
- NTRK2 (neurotrophic receptor tyrosine kinase 2)
- NUMB (NUMB endocytic adaptor protein)
- NUMBL (NUMB like endocytic adaptor protein)
- PDE4D (phosphodiesterase 4D)
- PFKFB2 (6-phosphofructo-2-kinase/fructose-2,6-biphosphatase 2)
- PPP1R1B (protein phosphatase 1 regulatory inhibitor subunit 1B)
- PPP1R2 (protein phosphatase 1 regulatory inhibitor subunit 2)
- PPP2CA (protein phosphatase 2 catalytic subunit alpha)
- PRKAA1 (protein kinase AMP-activated catalytic subunit alpha 1)
- PRKACA (protein kinase cAMP-activated catalytic subunit alpha)
- PRKAR2B (protein kinase cAMP-dependent type II regulatory subunit beta)
- PRKCD (protein kinase C delta)
- PRKD1 (protein kinase D1)
- PTK2 (protein tyrosine kinase 2)
- RAF1 (Raf-1 proto-oncogene, serine/threonine kinase)
- RELA (RELA proto-oncogene, NF-kB subunit)
- RET (ret proto-oncogene)
- RGS13 (regulator of G protein signaling 13)
- RPS6 (ribosomal protein S6)
- RPS6KA1 (ribosomal protein S6 kinase A1)
- RPS6KA3 (ribosomal protein S6 kinase A3)
- RPS6KA4 (ribosomal protein S6 kinase A4)
- RPS6KA5 (ribosomal protein S6 kinase A5)
- RPS6KB1 (ribosomal protein S6 kinase B1)
- SGK1 (serum/glucocorticoid regulated kinase 1)
- SIK1 (salt inducible kinase 1)
- SIK2 (salt inducible kinase 2)
- SOX9 (SRY-box transcription factor 9)
- SPI1 (Spi-1 proto-oncogene)
- SRC (SRC proto-oncogene, non-receptor tyrosine kinase)
- SRF (serum response factor)
- STAT1 (signal transducer and activator of transcription 1)
- STAT5A (signal transducer and activator of transcription 5A)
- STAT5B (signal transducer and activator of transcription 5B)
- TP53 (tumor protein p53)
- TRPC7 (transient receptor potential cation channel subfamily C member 7)
- VDR (vitamin D receptor)
